Gene set: prkaa1
Species: Homo sapiens
Database: Harmonizome dataset GeneRIF Biological Term Annotations
Description: protein kinase, AMP-activated, alpha 1 catalytic subunit. The protein encoded by this gene belongs to the ser/thr protein kinase family. It is the catalytic subunit of the 5'-prime-AMP-activated protein kinase (AMPK). AMPK is a cellular energy sensor conserved in all eukaryotic cells. The kinase activity of AMPK is activated by the stimuli that increase the cellular AMP/ATP ratio. AMPK regulates the activities of a number of key metabolic enzymes through phosphorylation. It protects cells from stresses that cause ATP depletion by switching off ATP-consuming biosynthetic pathways. Alternatively spliced transcript variants encoding distinct isoforms have been observed. [provided by RefSeq, Jul 2008] (NCBI Entrez Gene Database, 5562)
Set type: biological term
Association: gene-biological term associations from literature-supported statements describing functions of genes
Measurement: association by literature curation

Genes (2):
- PRKAA1 (protein kinase AMP-activated catalytic subunit alpha 1)
- PTGER4 (prostaglandin E receptor 4)
